artn
Homo sapiens, Harmonizome dataset GeneRIF Biological Term Annotations

artemin. The protein encoded by this gene is a member of the glial cell line-derived neurotophic factor (GDNF) family of ligands which are a group of ligands within the TGF-beta superfamily of signaling molecules. GDNFs are unique in having neurotrophic properties and have potential use for gene therapy in neurodegenerative disease. Artemin has been shown in culture to support the survival of a number of peripheral neuron populations and at least one population of dopaminergic CNS neurons. Its role in the PNS and CNS is further substantiated by its expression pattern in the proximity of these neurons. This protein is a ligand for the RET receptor and uses GFR-alpha 3 as a coreceptor. Multiple transcript variants encoding different isoforms have been found for this gene. [provided by RefSeq, Oct 2008] (NCBI Entrez Gene Database, 9048)

Set type: biological term
Association: gene-biological term associations from literature-supported statements describing functions of genes
Measurement: association by literature curation

Genes (7):
- ARTN (artemin)
- BCL2 (BCL2 apoptosis regulator)
- ERBB2 (erb-b2 receptor tyrosine kinase 2)
- GFRA1 (GDNF family receptor alpha 1)
- GFRA3 (GDNF family receptor alpha 3)
- MIR223 (microRNA 223)
- TWIST1 (twist family bHLH transcription factor 1)
